gamma-tubulin ring complex
Bos taurus, Gene Ontology annotations

A complex of gamma tubulin and associated proteins thought to be formed by multimerization of gamma-tubulin small complexes. An example of this structure is found in Schizosaccharomyces pombe.

Identifier: GO:0000931
Synonyms: gamma-TuRC
Parent terms: is a gamma-tubulin complex
Aspect: cellular component
Evidence codes: IBA biological aspect of ancestor; IEA electronic annotation; ISS sequence or structural similarity

Genes annotated directly (6):
- MZT1 (mitotic spindle organizing protein 1): part of, IEA; IBA
- MZT2B (mitotic spindle organizing protein 2B): part of, ISS
- NME7 (NME/NM23 family member 7): part of, ISS
- TUBG1 (tubulin gamma 1): part of, IBA
- TUBG2 (tubulin gamma 2): part of, IBA
- TUBGCP6 (tubulin gamma complex component 6): part of, IEA
